Organism: Homo sapiens
Source: miEAA, miRPathDB GO Biological process mature

microRNAs (1):
- hsa-miR-19a-3p

microRNA set: deadenylation-dependent decapping of nuclear-transcribed mRNA
